Organism: Drosophila melanogaster
Source: FlyBase phenotype annotations (phenotypic class, or the anatomical structure affected)

Genes whose perturbation gives this phenotype (6):
- eya (eyes absent): eya<cli-IID> PMID:16171793
- htl (heartless): htl<ZZ81> PMID:8957001; htl<AB42> PMID:8957001; htl<AB42> PMID:9778498; 1 more
- polo (polo): polo<1> (embryonic stage 10) PMID:35140224
- sr (stripe): sr<P1>
- stumps (stumps): stumps<YY202> PMID:9778498; stumps<09904b> PMID:9809073
- tin (tinman): tin<EC40> (dorsal) PMID:9671578

Phenotype: somatic trunk mesoderm
Outer layer of the trunk mesoderm that arises due to mitosis at the end of stage 10 (Campos-Ortega and Hartenstein, 1997). It will give rise to the segmentally-repeated body wall muscles and the fat body (Campos-Ortega and Hartenstein, 1997).
Identifier: FBbt:00000129
Parent terms: is a developing embryonic structure; is a primordium; part of trunk mesoderm
